microRNA: gga-miR-12236-3p
Species: Gallus gallus
Database: miRDB v6.0
Method: targets predicted by MirTarget, scored from 50 to 100; a score above 80 is most likely real

Predicted targets, score 80 to 90 (237):
STAM, HIP1, ULK2, SLMAP, IL15, PLXNA4, YPEL5, RBMS3, KCNS2, ATP12A, BICDL1, OTUD1, ELL2, CBP3B4A, CLCN6, LOC428824, LRRC8D, CEP55, UBE2D2, PDXDC1, ST18, ADGRL2, HS3ST4, FHIP2A, PITPNM2,
NPTN, FOXF2, ST3GAL5, FAM117B, MAP3K9, HTR4, WDR45B, ZNF516, B3GALT6, ARFGEF1, PAPD4, STRN, RTN1, PUM2, KIAA1328, RFX4, ELK3, FUT9, RASGEF1C, MTF1, GAREM1, C3orf70, PCDH10, ARHGEF5, UBE2R2L,
SAMD4A, LOC769510, CELF1, EPC2, INO80, KLHL20, PPIF, RHOB, ACER2, WDFY3, ANXA7, ARMC8, MAPK4, NSFL1C, PKNOX1, MAP4K3, MPZL1, PDIK1L, FAM76B, CRB1, PGM2L1, MED13, ENTPD2L, DIP2A, TAB3,
CPEB1, PRKCZ, NT5DC3, ACP2, MXD4, LIPA, NOS2, GTF2H1, TLL1, PTPN3, SLF2, NFATC1, ATP2C1, WFIKKN2, C2CD5, FAM102A, RELCH, SLC35G1, PDC, AFTPH, APLF, MAT2B, ACOT9, SCLT1, PRKX,
SOX5, RNF11, CHST1, EPN2, MFAP3L, GTF2A1, NR3C2, KIF3A, DOCK10, C9orf72, EGLN3, PHF14, GULP1, LSM12, FZD6, SLC25A24, L3MBTL3, SYBU, LOC426615, MYCL, DENND10, NKAIN3, TUSC1, RHBDL1, SPDL1,
EDNRB, RAD23B, CHMP2A, ZNF367, KAZN, COBLL1, LOC427973, PITPNC1, KLF7, SATB1, PCYT1B, TLN2, UBR2, STRN3, RAB1B, ANKIB1, PEX5L, MEF2A, KRAS, SLC9A6, FHL2, MTMR10, RNF145, DDHD2, OXSR1,
AGO1, PRKAR2A, EAF2, USP6, SLC29A3, TBCEL, CPEB3, SYNJ2BP, ZNHIT6, SHCBP1, FOXP2, TBX22, PHF12, KATNBL1, ITGB5, KIAA1549L, FOXRED2, ABHD17C, ERRFI1, SLC35D1, AGTPBP1, NOL4, FAM180A, THBS1, CDS1,
JAZF1, MED26, NANP, RUNX3, BTG2, PRR16, SNAP47, SLC37A1, CCDC6, FRS2, SAPCD2, GRAMD1B, USP12, CNNM2, DESI2, BARD1, TMEM154, SOCS3, BTG1, RAP1A, RXFP1, MIOS, TESK2, BCL7A, RBM20,
PPARA, LRP2, TC2N, HIPK3, DENND4C, ACAA1, AUH, SULF2, CREBRF, RBSN, SMARCA2, ABCB9, CCM2, TMEM125, FBXO32, ARRDC3, SLC6A11, MSI2, SFMBT1, PKN3, LIN9, KCNT1, KCNA4, MAMDC2, TMEM106B,
VAMP1, GAS7, NAALADL2, FAM107A, SLC7A7, CDC42BPA, SPATA2, MLK4, PLXNA1, LONRF3, GPR6, MORF4L1

Predicted targets, score 90 to 100 (208):
MECOM, FBXO28, CNOT4, DHRS13, PRC1, ZFP91, STK17B, FGF6, GSC, SMURF1, BTBD6, CACUL1, JAKMIP2, NPAS3, E2F8, MICAL2, DDX3X, ADAM22, BICD1, MAML1, TNRC6C, KLF13, MBNL2, IFNKL1, CLOCK,
GPR137C, HPRT1, CEP120, CETN2, SLC24A3, LRIG3, KLHL11, MEMO1, TSHZ3, CNTFR, NF1, CXCL12, PDZD2, WDR20, KPNA6, LBR, ZNF521, RORA, NBEAL1, GPCPD1, CTHRC1, WDR62, CBLB, FXR1, PPP1R12A,
NPAS2, KBTBD3, PSAP, SEPTIN7, SLC26A5, CHIC1, SIN3B, BTF3L4, AKAP1, QKI, IFNAR1, TGIF1, SEC61A2, SCN4B, NRBP1, MFSD4A, XK, BMT2, NAPB, BRWD3, G3BP2, TENM1, ELOVL5, SLC9A2, CNKSR2,
USP33, GABRA1, BMP3, C1GALT1C1, FBXO48, RAB18, EPHX3, CEP350, RAP1B, SYT1, GALNT12, ARFIP1, TMEM65, MFSD6, RAB33B, WDR44, HBP1, ADIPOR2, MBNL3, ENC1, SH3GLB2, LRIG1, PTPRG, GRB10, SOCS1,
SKIDA1, CNOT6L, GRIN2A, RASSF2, WNT16, XKR6, TMCO3, RABGAP1, RIN2, CCSER1, SDC1, BCAT1, MAGI2, CBS, SCYL2, DGKQ, FAM69A, HOMER1, RAB8B, PDCD1LG2, IKZF5, BMPR1A, SH3KBP1, CAST, PHTF2,
STX11, ZC3H12B, EPS15, PPTC7, UBL3, DNAL1, SLC25A6, TAOK1, SGK1, TAF4, BMPR2, RGL1, MKL2, HCFC2, KNG1, PNRC1, ALPK2, LRCH2, CAB39, PIK3CB, RNF111, ZMYND11, VPS39, SBF2, DENND6A,
MCF2, ATXN1, LONRF1, EPHB2, TNFAIP3, REST, LGALSL, PRICKLE2, CNOT6, ZBTB18, HHIP, TFCP2L1, GAB3, ANO1, SOCS5, PI15, CSMD1, KLF10, ATP10A, RBMS1, CCNL1, WWP1, SLC35F1, TBC1D8, ASXL2,
DLG5, ZFYVE9, CBX7, GNA12, CACNA1C, LNPEP, ARHGAP12, SMURF2, ATXN7L1, ABHD4, SMARCD2, ROR1, SH3D19, SLC25A29, PIGG, SUZ12, RAPGEF2, MSRB3, ID2, GRTP1, ARRDC4, CADNL, UBXN2A, EXOC6B, LOC101747587,
ZNF827, DNAAF9, DNAJA2, FBXO8, VPS37B, ATG16L2, PIK3R3, RBBP8

Transcript models since retired from RefSeq, score 80 or more (333):
XM_015278746, XM_015283921, XM_015275736, XM_015300937, XM_015291330, XM_015280178, XM_015283515, XM_015285322, XM_015293030, XM_415449, XM_015284964, XM_015274401, XM_004942764, XM_015280445, XM_015284966, XM_414420, XM_015287271, XM_015278889, XM_015274385, XM_015278687, XM_015288992, XM_003642123, XM_004935577, XM_015277246, XM_015282118,
XM_015291624, XM_015285326, NM_001012585, XM_015286871, XM_004938484, XM_015296183, XM_015284971, XM_416924, XM_015296176, XM_015274396, XM_004945080, XM_015274425, XM_015278888, XM_015278253, XM_015275747, XM_015280196, XM_015273064, XM_015286809, XM_417326, XM_015294029, XM_015282271, XM_015291334, XM_015286464, XM_015290698, XM_015296170,
XM_015289942, XM_015283510, XM_015297051, XM_015291720, XM_004938492, XM_015281140, XM_015276326, XM_015292936, XM_420892, XM_015282121, XM_015278775, XM_015280154, XM_015280444, XM_015275741, XM_015294823, XM_015295439, XM_015278248, XM_015281430, XM_015293037, XM_015283509, XM_015290892, XM_015302302, XM_015286578, XM_015286042, XM_015275746,
XM_003641125, XM_015293022, XM_015285321, XM_015289467, XM_015285323, XM_015292337, XM_015293020, XM_015285396, XM_015293039, XM_015296167, XM_015279565, XM_015286808, XM_004949132, XM_015276328, XM_015282814, XM_015290495, XM_004945922, XM_015296180, XM_015291625, XM_015287771, XM_015288976, XM_015282815, XM_015286870, XM_015286383, XM_015296182,
XM_015274436, XM_015280152, XM_015280177, XM_015293116, XM_015280167, XM_004937725, XM_015289356, XM_015286633, XM_004949282, XM_015278844, XM_015291327, XM_015296172, XM_015275780, XM_015291329, XM_015278728, XM_415120, XM_015277927, XM_015278887, XM_015278249, XM_015289608, XM_015300914, XM_015282122, XM_015275614, XM_015279308, XM_015286441,
XM_015286046, XM_015288813, XM_015291647, XM_015285328, XM_015296178, XM_015283508, XM_015283399, XM_015294274, XM_004945923, XM_015275742, XM_015288805, XM_004937722, XM_003640755, XM_004945308, XM_015278255, XM_015290941, XM_015286607, XM_015297549, XM_015299023, XM_015280448, XM_015293018, XM_015286869, XM_015280168, XM_015294275, XM_015293025,
XM_015275131, XM_015273066, XM_015280175, XM_015291670, XM_015294808, XM_015280443, XM_003641852, XM_015274392, XM_015279311, XM_015288794, XM_004940823, XM_015290496, XM_015279534, XM_015286513, XM_414141, XM_015286473, XM_015286547, XM_004945538, XM_015280488, XM_015286584, XM_015291650, XM_015284967, XM_015288799, XM_015279310, XM_001233410,
XM_015296171, XM_015274407, XM_015275474, XM_015291332, XM_015296177, XM_418589, XM_015289456, XM_015288348, XM_004949281, XM_004941529, XM_015282080, XM_015276637, XM_015283627, XM_015286643, XM_015293034, XM_015284730, XM_015280450, XM_015274382, XM_424470, XM_015277926, XM_015282845, XM_015291664, XM_004949283, XM_015280182, XM_015286598,
XM_015288349, XM_015279761, XM_015299096, XM_015286433, XM_015286581, XM_015278533, XM_015286510, XM_015295220, XM_015274440, XM_015275962, XM_015285813, XM_015284574, XM_015274411, XM_015283110, XM_015286485, XM_015293027, XM_015286434, XM_015297054, XM_015283511, XM_015289626, XM_015296867, XM_015297586, XM_015296185, XM_015276113, XM_015293019,
XM_416886, XM_015286507, XM_420549, XM_015280165, XM_015302242, XM_015285365, XM_015293026, XM_015292118, XM_015289358, XM_004937324, XM_015276045, XM_004938487, XM_015283520, XM_004937723, XM_015297420, XM_015277475, XM_015280180, XM_421333, XM_015296168, XM_004936967, XM_015275967, XM_015275963, XM_015282378, XM_004938491, XM_015290497,
XM_015280169, XM_015293036, XM_015295215, XM_015286657, XM_004935286, XM_015284982, XM_015294047, XM_015280157, XM_004944731, XM_015284841, XM_004943504, XM_015293033, XM_015293023, XM_015278701, XM_015275744, XM_004936550, XM_004945071, XM_015283512, XM_004938514, XM_015278246, XM_015278254, XM_015302447, XM_015277974, XM_015291638, XM_015302540,
XM_015297052, XM_015293028, XM_015296173, XM_015276619, XM_004938485, XM_015290701, XM_015286652, XM_015285327, XM_015297001, XM_015290942, XM_015277301, XM_015291675, XM_015293035, XM_015293032, XM_015280166, XM_015284959, XM_015278895, XM_004949286, XM_421732, XM_004949280, XM_015290700, XM_015285324, XM_015286558, XM_422352, XM_422058,
XM_015280179, XM_015275735, XM_015286384, XM_015275740, XM_015276330, XM_015294188, XM_015288991, XM_015274443, XM_004949285, XM_015288323, XM_015278247, XM_015297820, XM_015278958, XM_015286063, XM_015291331, XM_015284965, XM_004935284, XM_015281142, XM_015279309, XM_015277684, XM_015293258, XM_015286498, XM_015285325, XM_015294376, XM_015280446,
XM_015278243, XM_015293038, XM_015274431, XM_004937731, XM_015283514, XM_015278245, XM_015275613, XM_015286512
